Organism: Homo sapiens
Source: CellMarker 2.0
Tissue: Kidney
Condition: normal

Marker genes (4):
- AQP2 (aquaporin 2): experiment (PMID 32754283)
- ATP6V1G3 (ATPase H+ transporting V1 subunit G3): experiment (PMID 32754283)
- TMEM213 (transmembrane protein 213): experiment (PMID 32754283)
- ATP6V0D2 (ATPase H+ transporting V0 subunit d2): experiment (PMID 32754283)

Cell type: Collecting ductal cell, Kidney
Papers: Single-cell analysis reveals immune landscape in kidneys of patients with chronic transplant rejection. Theranostics 2020 (PMID 32754283)
